allergic asthma
Rattus norvegicus, Rat Genome Database disease ontology annotations

An extrinsic asthma that is characterized by symptoms that are triggered by an allergic reaction caused by inhaled allergens such as dust mite allergen, pet dander, pollen and mold. The disease has symptom coughing, has symptom wheezing, has symptom shortness of breath or has symptom rapid breathing, and has symptom chest tightness.

Identifier: DOID:9415
Synonyms: extrinsic asthma with acute exacerbation; extrinsic asthma with status asthmaticus
Parent terms: is a respiratory allergy; is a extrinsic asthma
Child terms with annotated genes: isocyanates allergic asthma (1); trimellitic anhydride allergic asthma (3); Experimental Allergic Asthma (20)
Evidence codes: IEP expression pattern; IMP mutant phenotype; ISO sequence orthology

Genes annotated directly (42):
- Adcy9 (adenylate cyclase 9): ISO PMID:28076799 | treatment, IEP PMID:38671520
- Ccl26 (C-C motif chemokine ligand 26): treatment, ISO PMID:25530546
- Cdhr3 (cadherin-related family member 3): ISO PMID:30584054
- Chit1 (chitinase 1): ISO PMID:29420850 | severity, ISO PMID:29572197
- Cysltr1 (cysteinyl leukotriene receptor 1): treatment, ISO PMID:23933317
- Dennd1b (DENN domain containing 1B): ISO PMID:28668455
- Epx (eosinophil peroxidase): ISO PMID:11846868
- Gc (vitamin D binding protein): ISO PMID:24730464
- Hpgds (hematopoietic prostaglandin D synthase): susceptibility, ISO PMID:12002745
- Ifngr2 (interferon gamma receptor 2): susceptibility, ISO PMID:25994869
- Il17a (interleukin 17A): severity, ISO PMID:25394579
- Il17f (interleukin 17F): ISO PMID:23653970; ISO PMID:28606156 | severity, ISO PMID:25394579 | treatment, ISO PMID:17541285
- Il1rl1 (interleukin 1 receptor-like 1): ISO PMID:28266165 | severity, ISO PMID:11463601
- Il25 (interleukin 25): treatment, ISO PMID:17889290
- Il33 (interleukin 33): ISO PMID:28266165
- Il4 (interleukin 4): ISO PMID:37500026
- Il5 (interleukin 5): IMP PMID:19947994
- Il6 (interleukin 6): susceptibility, ISO PMID:25994869
- Il7r (interleukin 7 receptor): ISO PMID:26999524
- Lrrc3c (leucine rich repeat containing 3C): ISO PMID:22732088
- Ltc4s (leukotriene C4 synthase): ISO PMID:22722751
- Nos1 (nitric oxide synthase 1): ISO PMID:10673365
- Nos2 (nitric oxide synthase 2): ISO PMID:34946286
- Npsr1 (neuropeptide S receptor 1): ISO PMID:17285544; ISO PMID:19247692; ISO PMID:23372674 | onset, ISO PMID:19996348 | susceptibility, ISO PMID:18305139
- Ormdl3 (ORMDL sphingolipid biosynthesis regulator 3): ISO PMID:35321632 | ameliorates, ISO PMID:32578458 | susceptibility, ISO PMID:25930191 | treatment, ISO PMID:22986918
- Pgap3 (post-GPI attachment to proteins phospholipase 3): ISO PMID:22188591 | susceptibility, ISO PMID:31959860
- Ptgdr (prostaglandin D2 receptor): susceptibility, ISO PMID:21883277
- Ptgdr2 (prostaglandin D2 receptor 2): ameliorates, IMP PMID:18097056 | susceptibility, ISO PMID:22947041
- Ptger1 (prostaglandin E receptor 1): ISO PMID:19878559
- Ptger2 (prostaglandin E receptor 2): ISO PMID:19878559 | treatment, ISO PMID:25823713
- Ptger3 (prostaglandin E receptor 3): ISO PMID:19878559
- Ptger4 (prostaglandin E receptor 4): ISO PMID:19878559
- Rnase3 (ribonuclease A family member 3): treatment, IEP PMID:19947994
- RT1-B (RT1 class II, locus B): susceptibility, ISO PMID:28380482
- RT1-Db1 (RT1 class II, locus Db1): susceptibility, ISO PMID:22397267
- RT1-Ha (RT1 class II, locus Ha): susceptibility, ISO PMID:28380482
- RT1-Hb-ps1 (RT1 class II, locus Hb, pseudogene 1): susceptibility, ISO PMID:28380482
- Tbx21 (T-box transcription factor 21): susceptibility, ISO PMID:17949803
- Tnc (tenascin C): ISO PMID:18305139 | susceptibility, ISO PMID:18305139
- Trem1 (triggering receptor expressed on myeloid cells 1): ISO PMID:21592044 | exacerbates, ISO PMID:21592044
- Trpa1 (transient receptor potential cation channel, subfamily A, member 1): ISO PMID:37500026
- Wdr36 (WD repeat domain 36): susceptibility, ISO PMID:19198610

Shown not to apply (1):
- Cdhr3 : no association, ISO PMID:26493291

Further genes annotated to more specific terms (15):
Acsl3 Bcl2 Cd86 Fas Faslg Il13 Il23a Lpcat1 Ngf Nos3 Tac1 Trpa1<em1Gne> Trpv1 Trpv2 Trpv4
